Gene set: cell-substrate junction
Species: Homo sapiens
Database: Harmonizome dataset GO Cellular Component Annotations 2015
Description: A cell junction that forms a connection between a cell and the extracellular matrix. (Gene Ontology, GO_0030055)
Link: http://amigo.geneontology.org/amigo/term/GO:0030055
Set type: cellular component

Genes (389):
FLNA, PDIA3, MARCKS, RPS19, RPLP2, ITGA2, SVIL, AIF1L, RRAS, SDC4, SMPX, PDLIM1, NCSTN, ITGB4, DOCK7, EPB41L5, RPS14, CTTN, IQGAP1, B2M, RPLP1, DAB2, PAK4, PIP5K1A, SYNPO2,
CAPN2, PPIA, CD9, AHNAK, RPS17, FLOT2, CAV1, HSPA9, G3BP1, CDC42EP1, NUMB, PLEC, TNS2, RAC2, MSN, ARHGEF7, CIB2, KRAS, RPS15, PIP5K1C, RPL3, ADD1, ITGB1BP1, PDLIM2, HYOU1,
STX16, PEAK1, FERMT1, ADAM9, ARPC5, LIMK1, PAK1, PROCR, YES1, OPRM1, DDR2, JUP, RPLP0, ZFYVE21, PPP1CB, VIM, LIMD1, FLOT1, PALLD, RPL38, RPS9, ARHGAP31, AATF, MISP, ENG,
ARHGAP24, PPFIA1, RPS5, LCP1, SYNE2, CD44, YWHAZ, RPL5, ITGA5, RSU1, RPL31, HACD3, EPHA2, CORO1B, NFASC, PACSIN2, TRIP6, ACTN4, GRB7, PTK7, KIF22, EFNB2, MDC1, ZNF384, SLC4A2,
ILK, L1CAM, HMGA1, SENP1, RPS11, ACTR2, PABPC1, NECTIN2, CD59, PXN, TPM4, TADA1, DAG1, CNN2, ASAP3, RPL19, GNA12, LIG4, ITGA3, TNS4, ZNF185, RPL30, SORBS1, TNS3, GAK,
PPIB, NOX4, PARVB, CHP1, SH3KBP1, TRPV4, RPL8, DIXDC1, HSPA5, LIMS2, PPP1R12A, ENAH, KIF23, VCL, RPS3A, SCARB2, THY1, PARVA, CDH1, TES, CALR, HNRNPK, SRP68, BCAR1, EHD3,
SDCBP, FZD1, TGFB1I1, ACTB, CASS4, RALA, TWF1, RPL7A, FLII, RPL10A, MPRIP, MYH9, EZR, CASK, LIMA1, FERMT2, CDH13, MRC2, SCARF2, PDGFRB, GNB2, RPS2, ITGA7, NEDD9, GIT2,
ITGA6, RPL18, S100A7, FLT1, MCAM, PVR, SNTB2, ARHGAP4, SDC1, AKAP12, ANXA6, MPZL1, TGM2, TSPAN9, CYFIP1, LPXN, DPP4, GDI2, FBLN7, ARPC3, TLN2, RPS29, ADGRE5, RPS13, CSPG4,
CDC42, RPL9, NHERF2, MAP2K2, RPL4, LMLN, YWHAB, ARF6, CSRP2, SNAP23, FAP, ATAT1, ADAM10, CLTC, RRAS2, EPB41L2, RPL37A, JAK1, NUP214, YWHAG, ADAM17, FES, NEURL2, ITGA8, CD81,
PTK2B, ARPC1B, ITGB5, CAPN5, PCBP2, PLAUR, YWHAE, PRKAR2A, TEK, PI4KA, CNN3, LPP, LAYN, GSN, NHS, RHOU, VASP, ITGAV, ITGA1, DNM2, C2CD4B, AFAP1, PTPRC, RPS3, ITGA11,
ITGA2B, PFN1, TSPAN4, HSPA8, PARVG, RPL22, PDLIM7, MAP2K1, CD151, LRP1, RPS18, RHOB, NRP1, RHOA, CTNNB1, ERBIN, ACTN1, ITGA4, PTK2, ANXA5, NRAP, CSRP1, MYH7, ITGB1, HSPG2,
RHOG, PRUNE1, COL17A1, ARHGAP22, ARHGEF2, PPP1CC, YWHAQ, LAP3, PDCD6IP, RPL12, EBAG9, CTNNA1, ALCAM, PLAU, FGFR3, CAT, GIT1, RPL13A, RAB21, RPS4X, SPRY4, ATP6V0C, CAPN1, LAMTOR3, RPL7,
GNA13, CORO1C, CD46, GRK5, PNMA1, RPS7, RDX, RPS8, TNS1, NEXN, LMO7, TNC, SLC9A1, EGFR, RPL23, NPM1, RPL27, ITGB3, ARPC2, HSPB1, PDPK1, KDM4B, STARD8, EVL, SNTB1,
PPFIBP1, MYH6, MMP14, ATP6V0A2, IRF2, FLNC, BSPRY, FZD2, ACTN3, CD99L2, LIMS1, MAPK3, SORBS3, CD99, CDH2, ICAM1, ANXA1, FAT1, TRIOBP, ACTN2, CNN1, HSP90B1, ARF1, GJA1, BSG,
MAPK1, CAP1, FOCAD, SRCIN1, RND3, COP1, RPL6, DLC1, FHL1, FLNB, RPS10, ARHGAP26, MME, FLRT2, CAV2, DMD, PGM5, ACTR3, ARPC5L, ZYX, FHL3, RPS16, APBB1IP, CFL1, RAC1,
DCAF6, REXO2, LASP1, HCK, FBLIM1, IGF2R, RAB10, FHL2, DST, ACTC1, P4HB, TLN1, AJUBA, NCKAP1
